Organism: Mus musculus
Source: Mouse Genome Informatics, Mammalian Phenotype annotations of single-gene genotypes

Genes whose perturbation gives this phenotype (3):
- Bax (BCL2-associated X protein): Bax<tm1Sjk>/Bax<tm1Sjk> PMID:9988273
- Cdh5 (cadherin 5): Cdh5<tm1.1Ics>/Cdh5<tm1.1Ics> PMID:24858856
- Eef2k (eukaryotic elongation factor-2 kinase): Eef2k<tm1Agry>/Eef2k<tm1Agry> PMID:24582807

Phenotype: uterus hypertrophy
increase in the bulk size of the female muscular organ of gestation due to cell enlargement
Identifier: MP:0009083
Synonyms: hypertrophic metra; hypertrophic uterus; metra hypertrophy; metral hypertrophy; uterine hypertrophy
Parent terms: is a enlarged uterus
